purine ribonucleoside salvage
Candida tropicalis MYA-3404, Gene Ontology annotations

Any process which produces a purine nucleoside from derivatives of it, without de novo synthesis.

Identifier: GO:0006166
Parent terms: is a purine-containing compound salvage; is a nucleoside salvage; is a purine ribonucleoside biosynthetic process
Aspect: biological process
Evidence codes: IEA electronic annotation

Genes annotated directly (1):
- ADO1 (adenosine kinase): acts upstream of or within, IEA
